embryoma
Homo sapiens, Harmonizome dataset DISEASES Text-mining Gene-Disease Association Evidence Scores

A carcinosarcoma and embryonal cancer that is located_in embryonic tissue and results_in a mass of rapidly growing cells. (Human Disease Ontology, DOID_4766)

Set type: disease
Association: gene-disease associations from automated text-mining of biomedical literature
Measurement: association by text-mining

Genes (26):
SERPINB8, DAD1, DICER1, CYP27A1, LARGE1, SYP, AFP, PML, NEUROD1, ARSA, KRT14, NKX2-1, ENO2, CTNNB1, PTPRC, HNF4A, MPO, LGALS3, KRT20, CD34, CD38, KRT7, TP53, BCR, NPS,
GFAP
